Relations of Homo sapiens SNX13 in curated interaction databases, through Pathway Commons

SNX13 interacts with ANKRD9 (BioGRID) [PMID 33961781]; CXCR4 (BioGRID) [PMID 33961781]; FMR1 (IntAct) [PMID 31413325]; G6PC1 (IntAct/BioGRID) [PMID 21988832]; GNAS (BioGRID/HPRD) [PMID 11729322]; HTR1B (BioGRID) [PMID 33961781]; IFITM3 (BioGRID) [PMID 33961781, 34709727]; IPPK (IntAct/BioGRID) [PMID 28514442, 33961781]; KLF15 (IntAct/BioGRID) [PMID 21988832]; LPAR1 (BioGRID) [PMID 33961781]; NR1I3 (IntAct/BioGRID) [PMID 21988832]; RAB9A (BioGRID) [PMID 34079125]; SNX14 (BioGRID) [PMID 33961781]; TDP2 (IntAct/BioGRID) [PMID 21988832]; TPRA1 (IntAct/BioGRID) [PMID 28514442, 33961781]; TRIM25 (BioGRID) [PMID 29117863]; TSPAN1 (BioGRID) [PMID 33961781]; TSPAN2 (IntAct/BioGRID) [PMID 28514442, 33961781].